Organism: Canis lupus familiaris
Source: Gene Ontology annotations
Aspect: biological process
Evidence codes: IBA biological aspect of ancestor; IEA electronic annotation

Genes annotated directly: involved in, IEA (12):
- BAX (BCL2 associated X, apoptosis regulator)
- A0A8I3MH97
- BAK1 (BCL2 antagonist/killer 1)
- A0A8I3QT53
- GGCT (gamma-glutamylcyclotransferase)
- IFI27L2 (interferon alpha inducible protein 27 like 2)
- BCL2L1 (BCL2 like 1)
- IFI6 (interferon alpha inducible protein 6)
- A0A8I3MAL8
- BAD (BCL2 associated agonist of cell death)
- BID (BH3 interacting domain death agonist)
- PMAIP1 (phorbol-12-myristate-13-acetate-induced protein 1)

Genes annotated directly: involved in, IBA; IEA (6):
- BBC3 (BCL2 binding component 3)
- BCL2 (BCL2 apoptosis regulator)
- BCL2A1 (BCL2 related protein A1)
- BCL2L2 (BCL2 like 2)
- BOK (BCL2 family apoptosis regulator BOK)
- MCL1 (MCL1 apoptosis regulator, BCL2 family member)

GO term: release of cytochrome c from mitochondria
The process that results in the movement of cytochrome c from the mitochondrial intermembrane space into the cytosol, which is part of the apoptotic signaling pathway and leads to caspase activation.
Identifier: GO:0001836
Parent terms: is a apoptotic mitochondrial changes; part of apoptotic signaling pathway
